Organism: Xenopus laevis
Source: Gene Ontology annotations
Aspect: molecular function
Evidence codes: IEA electronic annotation

Genes annotated directly (1):
- kynu.L: enables, IEA

GO term: kynureninase activity
Catalysis of the reaction: L-kynurenine + H2O = anthranilate + L-alanine + H+. Also acts on 3'-hydroxykynurenine and some other (3-arylcarbonyl)- alanines.
Identifier: GO:0030429
Parent terms: is a hydrolase activity, acting on carbon-carbon bonds, in ketonic substances
